Organism: Rattus norvegicus
Source: Rat Genome Database disease ontology annotations
Evidence codes: HEP high-throughput expression pattern; IDA direct assay; IEP expression pattern; IMP mutant phenotype; ISO sequence orthology

Genes annotated directly (63):
- Proc (protein C, inactivator of coagulation factors Va and VIIIa): ISO PMID:10936861; ISO from CTD PMID:12730085; ISO from ClinVar PMID:1301954; 5 more
- Ccl2 (C-C motif chemokine ligand 2): IEP PMID:18167211
- Apoe (apolipoprotein E): ISO PMID:22119245
- Pik3ca (phosphatidylinositol-4,5-bisphosphate 3-kinase, catalytic subunit alpha): ISO from ClinVar PMID:22209294
- Hp (haptoglobin): ISO PMID:17203959
- Gpx1 (glutathione peroxidase 1): ISO PMID:23426106
- Kdr (kinase insert domain receptor): ISO from CTD PMID:26600200
- Ppbp (pro-platelet basic protein): ISO PMID:32347511 | ameliorates, ISO PMID:23550035
- F12 (coagulation factor XII): ISO from ClinVar PMID:25741868 | susceptibility, ISO PMID:15116249; ISO PMID:20141580
- F5 (coagulation factor V): ISO from ClinVar PMID:11950065; ISO from CTD PMID:12296757; ISO PMID:22707612; 3 more
- Pigm (phosphatidylinositol glycan anchor biosynthesis, class M): ISO from CTD PMID:16767100
- Epo (erythropoietin): ISO from CTD PMID:12670338
- Il1rn (interleukin 1 receptor antagonist): susceptibility, ISO PMID:17413037
- Pecam1 (platelet and endothelial cell adhesion molecule 1): susceptibility, ISO PMID:25846278
- Mmp14 (matrix metallopeptidase 14): ISO PMID:16171603
- Fn1 (fibronectin 1): treatment, IMP PMID:9504130
- F3 (coagulation factor III, tissue factor): ISO from CTD PMID:14967414 | treatment, IEP PMID:23833374; IEP PMID:27020817
- Fgb (fibrinogen beta chain): ISO from ClinVar PMID:12573244
- Mmp3 (matrix metallopeptidase 3): IEP PMID:20515599
- Mthfr (methylenetetrahydrofolate reductase): ISO PMID:10929044; ISO from CTD PMID:19123085 | susceptibility, ISO PMID:22707612
- F13b (coagulation factor XIII B chain): ISO from CTD PMID:16241947; ISO from ClinVar PMID:25741868
- Il10 (interleukin 10): susceptibility, ISO PMID:16807647
- Plat (plasminogen activator, tissue type): ISO from CTD PMID:11144008; ISO from ClinVar PMID:25741868
- Sptlc1 (serine palmitoyltransferase, long chain base subunit 1): ISO from ClinVar PMID:11242114
- Slc38a8 (solute carrier family 38, member 8): ISO from ClinVar PMID:25741868
- Plg (plasminogen): ISO from ClinVar PMID:25741868; ISO from CTD PMID:7215189
- F8 (coagulation factor VIII): ISO PMID:15634269; ISO from CTD PMID:16875063
- Hif1a (hypoxia inducible factor 1 subunit alpha): ISO from CTD PMID:36162953
- Serpina10 (serpin family A member 10): ISO from CTD PMID:15461625
- F2 (coagulation factor II, thrombin): IMP PMID:23535565; ISO from CTD PMID:12296757; ISO from ClinVar PMID:25741868; 1 more
- Pf4 (platelet factor 4): ISO PMID:32347511
- Mmp9 (matrix metallopeptidase 9): HEP PMID:20515599; ISO PMID:16920980 | treatment, IEP PMID:27020817
- Vcam1 (vascular cell adhesion molecule 1): IEP PMID:23199547
- Il1a (interleukin 1 alpha): IEP PMID:17651586
- F11 (coagulation factor XI): susceptibility, ISO PMID:10706899
- Nos3 (nitric oxide synthase 3): susceptibility, ISO PMID:23922896
- Kcna1 (potassium voltage-gated channel subfamily A member 1): ISO from ClinVar PMID:28492532
- Vwf (von Willebrand factor): ISO from ClinVar PMID:12649144
- Jak2 (Janus kinase 2): ISO PMID:17059429; ISO from CTD PMID:20434300; ISO PMID:23845539
- Itgb3 (integrin subunit beta 3): susceptibility, ISO PMID:21813062
- F13a1 (coagulation factor XIII A1 chain): ISO from CTD PMID:10365735; ISO PMID:9920839 | susceptibility, ISO PMID:12358922
- Csf2 (colony stimulating factor 2): ISO from CTD PMID:8120554
- Tfpi (tissue factor pathway inhibitor): ISO PMID:12560220; ISO PMID:17973652; ISO from CTD PMID:18480984; 1 more
- Habp2 (hyaluronan binding protein 2): ISO PMID:22421107
- F7 (coagulation factor VII): ISO from CTD PMID:14967414 | treatment, IMP PMID:16378835
- Adamts13 (ADAM metallopeptidase with thrombospondin type 1 motif, 13): ISO from ClinVar PMID:25741868 | treatment, IDA PMID:21095090
- Fga (fibrinogen alpha chain): IEP PMID:23199547; ISO PMID:22353194
- Il1b (interleukin 1 beta): IEP PMID:17651586
- Il6 (interleukin 6): treatment, IEP PMID:23833374
- Mme (membrane metallo-endopeptidase): ISO from ClinVar PMID:25741868
- Tbxa2r (thromboxane A2 receptor): treatment, IMP PMID:7848332
- Cxcl6 (C-X-C motif chemokine ligand 6): IEP PMID:7749835
- Serpine1 (serpin family E member 1): IEP PMID:26535698; IMP PMID:9535178; ISO PMID:14653439
- Cbs (cystathionine beta synthase): ISO from ClinVar PMID:25741868
- Il18 (interleukin 18): IEP PMID:22318348
- Gp6 (glycoprotein 6): ISO PMID:25253166 | treatment, ISO PMID:16254207
- Serpina5 (serpin family A member 5): susceptibility, ISO PMID:12139754
- Mefv (MEFV innate immunity regulator, pyrin): ISO from ClinVar PMID:16378925
- Pros1 (protein S): ISO from ClinVar PMID:10613647; ISO PMID:9424998
- Comt (catechol-O-methyltransferase): susceptibility, ISO PMID:18064318
- Serpinc1 (serpin family C member 1): ISO PMID:23550037; ISO PMID:23932013; ISO from ClinVar PMID:25741868; 1 more
- Mmp2 (matrix metallopeptidase 2): IDA PMID:16171603; IEP PMID:20515599
- Plau (plasminogen activator, urokinase): ISO from CTD PMID:15557913

Genes annotated directly: ISO from ClinVar (4):
Cd46, Npr2, Stag2, Usp7

Shown not to apply (3):
- Itga2 (integrin subunit alpha 2)
- Mthfr : no association, ISO PMID:10792297; ISO PMID:12442281
- Jak2 : no association, ISO PMID:23845539

Further genes annotated to more specific terms (20):
- Apoa1 (apolipoprotein A1)
- Aqp1 (aquaporin 1)
- Aqp4 (aquaporin 4)
- Crp (C-reactive protein)
- Fbn2 (fibrillin 2)
- Fgf2 (fibroblast growth factor 2)
- Gpx3 (glutathione peroxidase 3)
- Igf1r (insulin-like growth factor 1 receptor)
- Itga2 (integrin subunit alpha 2)
- Kcnj10 (potassium inwardly-rectifying channel, subfamily J, member 10)
- Kif11 (kinesin family member 11)
- Mir223 (microRNA 223)
- Nrp1 (neuropilin 1)
- Pon1 (paraoxonase 1)
- RT1-CE13 (RT1 class I, locus CE13)
- Serpinf1 (serpin family F member 1)
- Thbd (thrombomodulin)
- Ttn (titin)
- Vegfa (vascular endothelial growth factor A)
- Vegfb (vascular endothelial growth factor B)

Disease: Venous Thrombosis
The formation or presence of a blood clot (THROMBUS) within a vein.
Identifier: DOID:9003871
Synonyms: deep vein thromboses; Deep Vein Thrombosis; deep venous thromboses; Deep Venous Thrombosis; DVT; Phlebothromboses
Parent terms: is a thrombosis; is a vein disease
Child terms with annotated genes: Budd-Chiari syndrome (4); portal vein thrombosis (7); retinal vein occlusion (19); thrombophlebitis (3); cerebral venous thrombosis (4); Lower Extremity Deep Vein Thrombosis (1)
